# Malignant migrating focal seizures of infancy ORPHA:293181

Organism: Homo sapiens
Source: Enrichr library Orphanet Augmented 2021
Set type: genes associated with a disease
Resource: http://www.orphadata.org/

Genes (109):
ACTL6B, ADGRA1, AMER2, AMER3, AP3B2, APLP1, ASTN1, ATCAY, ATP2B3, BRSK2, BSN, CA10, CACNA1B, CACNG3, CAMKV, CASKIN1, CDH22, CDK5R2, CELF3, CELF4, CELF5, CHD5, CLVS2, CNTN2, CPLX2,
CTNNA2, DPYSL5, ELAVL3, FRRS1L, FUT9, GABRA1, GABRG1, GABRG2, GAD2, GDAP1L1, GNG3, GRIA2, GRIA4, GRM1, GRM3, GRM5, HPCA, HRH3, HTR5A, JPH3, KCNC1, KCNJ9, KCNQ2, KCNT1, KIF1A,
KIF5A, LRRTM3, MAPK8IP2, MAPT, MAST1, MMD2, MYT1, MYT1L, NAPB, NCAN, NEUROD6, NSG2, NXPH1, OLFM3, PAK5, PEX5L, PIGA, PLCB1, PSD2, PTPN5, RIT2, SCG3, SCN1A, SCN2A, SCN3B,
SCRT1, SEPTIN3, SHISA7, SLC12A5, SLC1A2, SLC25A22, SLC8A2, SLITRK1, SNAP25, SNAP91, SNCB, SRRM4, ST8SIA3, STMN4, STXBP5L, SULT4A1, SVOP, SYNPR, SYP, SYT4, TBC1D24, TCEAL6, TLCD3B, TMEM151B, TMEM179,
TNR, TTBK1, TTC9B, TTYH1, UNC13A, UNC79, VSTM2A, VSTM2B, ZDHHC22
